GW576484X
Homo sapiens, Probes & Drugs

Targets (19):
- ABCD3 (ATP binding cassette subfamily D member 3): inhibitor; biochemical pActivity 5.77
- AKT1 (AKT serine/threonine kinase 1): inhibitor; biochemical pActivity 5.68
- AKT2 (AKT serine/threonine kinase 2): inhibitor; biochemical pActivity 5.62
- CSNK1G1 (casein kinase 1 gamma 1): inhibitor; biochemical pActivity 5.79
- EGFR (epidermal growth factor receptor): inhibitor; biochemical pActivity 5.64
- EPHA5 (EPH receptor A5): inhibitor; biochemical pActivity 5.89
- EPHB3 (EPH receptor B3): inhibitor; biochemical pActivity 5.64
- ERBB2 (erb-b2 receptor tyrosine kinase 2): biochemical pActivity 6.66
- ERBB3 (erb-b2 receptor tyrosine kinase 3): inhibitor; biochemical pActivity 5.85
- MAPKAPK2 (MAPK activated protein kinase 2): inhibitor; biochemical pActivity 5.74
- MARK4 (microtubule affinity regulating kinase 4): inhibitor; biochemical pActivity 5.86
- MST1R (macrophage stimulating 1 receptor): inhibitor; biochemical pActivity 5.68
- MTOR (mechanistic target of rapamycin kinase): inhibitor; biochemical pActivity 6.22
- NLK (nemo like kinase): inhibitor; biochemical pActivity 5.66
- PIK3C2A (phosphatidylinositol-4-phosphate 3-kinase catalytic subunit type 2 alpha): inhibitor; biochemical pActivity 5.76
- PIM2 (Pim-2 proto-oncogene, serine/threonine kinase): inhibitor; biochemical pActivity 5.94
- RIOK2 (RIO kinase 2): inhibitor; biochemical pActivity 5.85
- STRADA (STE20 related adaptor alpha): inhibitor; biochemical pActivity 5.76
- TAOK1 (TAO kinase 1): inhibitor; biochemical pActivity 6.21
